Organism: Rattus norvegicus
Source: Alliance of Genome Resources disease annotations
Evidence codes: IEA electronic annotation

Associated genes (1):
- Slc29a3 (solute carrier family 29 member 3): implicated via orthology, IEA based on SLC29A3 (Hsa)

Disease: histiocytosis-lymphadenopathy plus syndrome
A syndrome characterized by histiocytosis, hyperpigmentation, hypertrichosis, hepatosplenomegaly, heart anomalies, hearing loss, hypogonadism, and reduced height that has material basis in homozygous or compound heterozygous mutation in SLC29A3 on 10q22.1. This syndrome comprises features from 4 histiocytic disorders that were previously considered distinct: Faisalabad histiocytosis, sinus histiocytosis with massive lymphadenopathy, H syndrome, and pigmented hypertrichosis with insulin-dependent diabetes mellitus syndrome.
Identifier: DOID:0111278
Synonyms: Asrar Facharzt Haque Syndrome; Faisalabad histiocytosis; familial Rosai-Dorfman disease; histiocytosis and lymphadenopathy with or without cutaneous, cardiac, and/or endocrine features, joint contractures, and/or deafness; Histiocytosis with Joint Contractures and Sensorineural Deafness; HJCD
Parent terms: is a autosomal recessive disease; is a sensorineural hearing loss; is a syndrome; is a Sinus Histiocytosis; is a Contracture; is a Hoarseness
